# ZNF770 (zinc finger protein 770)

Organism: Homo sapiens
Source: ChEA3 tissue library, retina
Content: genes co-expressed with the factor in samples of this tissue

Co-expressed genes (300):
CTDSPL2, PPP4R3A, FEM1B, EXOC5, BAG5, FAN1, IREB2, ZFP1, GTF2A1, CDKN2AIP, AZIN1, PPP4R2, ZNF24, MINDY2, SCARB2, YY1, AQR, ZNF260, JMY, KPNA1, ZSCAN29, IKZF5, PPIG, PPIL4, RIOK3,
RBM27, SMARCA5, CCP110, RNMT, UBE3A, POLI, MIER3, PAPOLA, PCNP, NUDT21, NUFIP2, ZBTB6, CNOT7, SPTSSA, RCBTB1, ZMYND11, CSDE1, NCBP2, BCLAF1, GABPA, RP11-835E18.4, LMAN1, PPP2R5E, CLPX, MIB1,
BIVM-ERCC5, TNKS2, RHOT1, ZMYM5, TARS3, ZBTB1, MAP4K3, RANBP6, AFF4, NT5C3A, ODR4, NR1D2, UBXN4, TSLIG2, EIF4A2, SIRT1, MIS12, UBE2V2, UBE2D1, RAB11FIP2, RBBP6, SLTM, UBE2K, SOS2, PIAS1,
CLDN12, CEP85L, CAPN7, KLHL28, RNF11, NRIP1, ZNF197, SPAG9, CAMSAP2, PRKAB2, DIP2B, RNF138, MORC3, PJA2, ZNF146, FGFR1OP2, DICER1, HSF2, RBM25, BRMS1L, SMCHD1, METTL14, BTAF1, ZNF404, POLR2B,
YME1L1, MED6, NEMF, SERINC1, DPP8, SRPK2, DDX46, PAFAH1B1, USPL1, TADA1, IPMK, HNRNPC, CEP290, SMC3, DYRK2, PRPF39, ZNF721, FBXO45, TIPRL, GLCE, NUCKS1, DMXL2, RP11-724O16.1, TXNDC16, ETNK1,
UFL1, RELCH, HMGN1, MMD, SPG11, MED4, ARB2A, PIBF1, CARNMT1, TMF1, CH17-258A22.4, TMX1, MALT1, TAOK1, MATR3, RYBP, KRR1, GATM, RP11-266L9.6, CGGBP1, TBC1D23, PPM1D, CCDC82, LMBRD2, BMI1,
SYNJ2BP, ZNF461, ZNF781, VEZF1, TRMT1L, U2SURP, TMEM170A, SCML2P2, ATP2B1, CCNT2, AGGF1, CHD2, SMAD4, RPRD1A, PMS1, CETN3, TNPO1, YTHDC1, PPM1A, AP4E1, ASB7, RBAK, RAD17, ESCO1, COG3,
PKN2, COIL, ZFP30, ZNF655, SLC25A36, LRRC37B, RC3H2, ZNF594, MOSMO, ZBTB26, PYGO1, ZNF25, LANCL1, ZHX1, SEC62, PPP4R3B, TMEM170B, EDEM3, UBXN7, LONRF1, MYEF2, RAB28, PHF10, ZFR, TTC3,
ZNF271P, DIS3, PPP1R15B, ARPP19, HLTF, ZNF326, ZNF491, SPAST, VCPKMT, LZIC, MATCAP2, TCF12, TRAK2, RAD21, SLC25A46, GABPB1, PRPF38B, DDX5, GNPDA2, UBR1, MICU3, ELP2, AC000041.8, SMIM13, ZNF841,
KLHL20, KDM5B, CEP95, SREK1IP1, SUZ12, UBA3, SIKE1, PCNX4, PRP4K, ZNF550, DCUN1D3, TRAPPC13, SEMA6D, GOLGA6L9, RAD23B, MIOS, PRKAR2B, LATS1, LTN1, ATAD1, PRKRA, H3-3B, C11orf58, C9orf72, GDPD1,
CASD1, UBE2Q2P2, ZDBF2, ANKRD13C, MFSD8, PRPSAP2, TP53BP1, PSIP1, NLK, SLC71A1, UBR7, ZNF737, BNIP2, PNPLA8, NKAPD1, SCAMP1, BRWD3, IBTK, UBA2, ZCCHC10, TTLL7, CLCN3, ZNF607, ZNF654, ZNF136,
SNAPC3, ZNF286A, RALGPS2, LIG4, ZNF417, RSBN1, AFTPH, RB1CC1, MOB4, MEIS2, ARID4B, SRSF10, RANBP2, ZNF160, PRKAR1A, ZNF253, LARP1B, OGA, ANKRD46, YWHAG, TLK2, ARID4A, PDIK1L, OFD1, USP1
